PICROTOXININ
Homo sapiens, DGIdb

Targets (6):
- GLRA3 (glycine receptor alpha 3): blocker; GuideToPharmacology
- GLRB (glycine receptor beta): blocker; GuideToPharmacology
- GLRA1 (glycine receptor alpha 1): blocker; GuideToPharmacology
- TAS2R46 (taste 2 receptor member 46): agonist; GuideToPharmacology
- GLRA2 (glycine receptor alpha 2): blocker; GuideToPharmacology
- TAS2R14 (taste 2 receptor member 14): agonist; GuideToPharmacology
